Organism: Danio rerio
Source: FishEnrichr library GO Biological Process GeneRIF Predicted zscore
Set type: genes predicted for the term from their co-expression with genes already linked to it

Genes (91):
- hes3 (hes family bHLH transcription factor 3)
- igf2bp1 (insulin like growth factor 2 mRNA binding protein 1)
- prpf8 (pre-mRNA processing factor 8)
- ajuba (ajuba LIM protein)
- fgf3 (fibroblast growth factor 3)
- nkx2.7 (NK2 transcription factor related 7)
- foxc1a (forkhead box C1a)
- fgfr2 (fibroblast growth factor receptor 2)
- nog1 (noggin 1)
- arf1 (ARF GTPase 1)
- smarca4a (SWI/SNF related BAF chromatin remodeling complex subunit ATPase 4a)
- ctnna1 (catenin alpha 1)
- boc (BOC cell adhesion associated, oncogene regulated)
- krt8 (keratin 8)
- tbx1 (T-box transcription factor 1)
- gspt1l (G1 to S phase transition 1, like)
- ruvbl2 (RuvB-like AAA ATPase 2)
- pard6gb (par-6 family cell polarity regulator gamma b)
- serpinh1b (serpin peptidase inhibitor, clade H (heat shock protein 47), member 1b)
- notch3 (notch receptor 3)
- erbb2 (erb-b2 receptor tyrosine kinase 2)
- smo (smoothened, frizzled class receptor)
- pax3b (paired box 3b)
- wls (Wnt ligand secretion mediator)
- alcamb (activated leukocyte cell adhesion molecule b)
- smarcc1a (SWI/SNF related BAF chromatin remodeling complex subunit C1a)
- mmp15b (matrix metallopeptidase 15b)
- flt4 (fms related receptor tyrosine kinase 4)
- cyp2aa9 (cytochrome P450, family 2, subfamily AA, polypeptide 9)
- tfap2c (transcription factor AP-2 gamma (activating enhancer binding protein 2 gamma))
- fbn3 (fibrillin 3)
- col18a1a (collagen type XVIII alpha 1 chain a)
- lama1 (laminin subunit alpha 1)
- dlx3b (distal-less homeobox 3b)
- ephb4b (eph receptor B4b)
- ephb4a (eph receptor B4a)
- gli2a (GLI family zinc finger 2a)
- efnb2b (ephrin B2b)
- dld (deltaD)
- nucleolin (nucleolin multifunctional protein)
- gpc4 (glypican 4)
- meis3 (myeloid ecotropic viral integration site 3)
- hey1 (hes related family bHLH transcription factor with YRPW motif 1)
- ednraa (endothelin receptor type Aa)
- plod1a (procollagen-lysine, 2-oxoglutarate 5-dioxygenase 1a)
- lft1 (lefty1)
- cdon (cell adhesion associated, oncogene regulated)
- gli1 (GLI family zinc finger 1)
- gli2b (GLI family zinc finger 2b)
- cad (carbamoyl-phosphate synthetase 2, aspartate transcarbamylase, and dihydroorotase)
- cers2b (ceramide synthase 2b)
- greb1 (growth regulating estrogen receptor binding 1)
- vangl2 (VANGL planar cell polarity protein 2)
- dag1 (dystroglycan 1)
- sulf1 (sulfatase 1)
- heatr1 (HEAT repeat containing 1)
- cyp26a1 (cytochrome P450 family 26 subfamily A member 1)
- hoxb1a (homeobox B1a)
- her1 (hairy-related 1)
- sec31a (SEC31 homolog A, COPII coat complex component)
- tcf7l1a (transcription factor 7 like 1a)
- adgra2 (adhesion G protein-coupled receptor A2)
- vclb (vinculin b)
- crabp2b (cellular retinoic acid binding protein 2, b)
- fzd7a (frizzled class receptor 7a)
- cemip2 (cell migration inducing hyaluronidase 2)
- pdgfra (platelet-derived growth factor receptor, alpha polypeptide)
- ism1 (isthmin 1)
- amotl2a (angiomotin like 2a)
- fgfr1a (fibroblast growth factor receptor 1a)
- myf5 (myogenic factor 5)
- carm1 (coactivator associated arginine methyltransferase 1)
- prdm5 (PR domain containing 5)
- wwtr1 (WW domain containing transcription regulator 1)
- cdx4 (caudal type homeobox 4)
- frem1b (Fras1 related extracellular matrix 1b)
- fermt2 (FERM domain containing kindlin 2)
- wnt5b (wingless-type MMTV integration site family, member 5b)
- efemp2a (EGF-like fibulin extracellular matrix protein 2a)
- hmcn2 (hemicentin 2)
- lamb1a (laminin subunit beta 1a)
- sae1 (SUMO1 activating enzyme subunit 1)
- slc16a1b (solute carrier family 16 member 1b)
- selenon (selenoprotein N)
- snai1a (snail family zinc finger 1a)
- rad21a (RAD21 cohesin complex component a)
- akap12b (A-kinase anchoring protein 12b)
- hes1 (hes family bHLH transcription factor 1)
- ackr3b (atypical chemokine receptor 3b)
- yap1 (Yes1 associated transcriptional regulator)
- sfrp1a (secreted frizzled-related protein 1a)

Gene set: Wnt receptor catabolic process (GO:0038018)
